peptic esophagitis
Rattus norvegicus, Alliance of Genome Resources disease annotations

INFLAMMATION of the ESOPHAGUS that is caused by the reflux of GASTRIC JUICE with contents of the STOMACH and DUODENUM.

Identifier: DOID:13976
Synonyms: Peptic Esophagitides; peptic reflux disease; Reflux Esophagitides; Reflux Esophagitis; reflux oesophagitis
Parent terms: is a esophagitis; is a peptic ulcer disease
Evidence codes: IDA direct assay; IEA electronic annotation; IEP expression pattern

Associated genes (15):
- Psmb9 (proteasome 20S subunit beta 9): marker, IEP PMID:23942904
- Egfr (epidermal growth factor receptor): marker, IEP PMID:11966524
- Ptges (prostaglandin E synthase): marker, IEP PMID:16210398
- Vdr (vitamin D receptor): implicated via orthology, IEA based on VDR (Hsa)
- Tnf (tumor necrosis factor): implicated, IDA PMID:15942680
- Cldn3 (claudin 3): marker, IEP PMID:21373849
- Il13 (interleukin 13): marker, IEP PMID:18222984
- Mir223 (microRNA 223): marker, IEP PMID:28757556
- Tjp1 (tight junction protein 1): marker, IEP PMID:19653339
- Bmp4 (bone morphogenetic protein 4): marker, IEP PMID:17570215
- F11r (F11 receptor): marker, IEP PMID:19478094
- Il5 (interleukin 5): marker, IEP PMID:18222984
- Cldn4 (claudin 4): marker, IEP PMID:16143882
- Ccl5 (C-C motif chemokine ligand 5): marker, IEP PMID:18222984
- Mir29a (microRNA 29a): marker, IEP PMID:28757556
